Organism: Caenorhabditis elegans
Source: WormEnrichr library GO Biological Process GeneRIF Predicted zscore
Set type: genes predicted for the term from their co-expression with genes already linked to it

Genes (199):
acly-2, acs-13, adpr-1, algn-14, ama-1, angl-1, ani-1, apc-17, arid-1, athp-1, attf-3, B0511.12, bath-40, bltp-2, C01F1.6, C06A1.4, C10G11.6, C32D5.10, C50F2.2, cand-1, cbd-1, cdk-2, cept-2, chin-1, chs-1,
cip-2A, cmtr-1, cogc-1, cpar-1, cpg-1, cul-3, cye-1, cyh-1, D1044.6, dagl-2, depd-5, dgk-4, dhhc-8, dna-2, dock-11, eel-1, egg-1, egg-2, egg-3, egg-6, elli-1, exos-4.2, F13B12.6, F22G12.4, F26F2.7,
F31F6.1, F33E11.3, F41H10.3, F45F2.10, F53F8.5, F54E12.2, F56C9.10, fcho-1, fnip-2, gex-3, gfat-1, gla-3, gld-1, gld-4, glp-1, gsox-1, hcp-1, hrde-1, hrpu-1, icp-1, ima-2, inpp-4B, ints-1, K12D12.5, kin-4,
lat-1, lem-2, let-711, let-765, lin-36, lin-41, luc-7L3, M03C11.3, M106.2, maco-1, magu-1, maph-1.2, mask-1, mcm-2, mdt-17, mel-28, memi-1, memi-2, memi-3, mex-1, mip-2, mlst-8, mrp-4, mrp-7, msh-6,
mtm-10, mtm-3, nefr-1, nemp-1, nhl-2, nmy-2, nos-1, npp-12, npp-14, npp-3, npp-6, npp-7, npp-9, nte-1, par-3, par-4, parp-1, phkb-1, phkg-1, picd-1, pifk-1A, pipp-4P, pod-1, pole-1, ppm-1.D,
pqn-20, pqn-87, psme-4, ptc-1, puf-10, puf-11, puf-3, R10E4.11, R10H10.7, rbc-2, reps-1, rev-3, rga-3, rga-4, rict-1, rme-2, rskn-1, sas-1, scav-2, scc-2, scpr-1, sel-5, sep-1, sinh-1, slmp-1,
snf-6, snrp-200, sqv-5, sqv-6, ssl-1, T19B4.5, T23H2.3, T24B8.7, T24D1.3, taf-6.2, tbc-20, top-3B, tsct-2, ttc-7, uba-2, ubxn-3, unc-40, unc-71, vab-1, vps-11, vps-50, W02H5.2, W04A8.6, wago-1, wve-1,
xpd-1, Y39A1A.22, Y41D4B.4, Y48G1C.8, Y50D4C.5, Y50D7A.8, Y53F4B.9, Y54G11A.1, Y56A3A.16, Y57A10A.31, Y59A8B.21, Y65A5A.2, Y71F9B.6, Y71G12B.13, Y73B3A.1, Y79H2A.3, Y92H12A.5, Y92H12BR.3, zfr-1, ZK688.5, znf-236, ztf-20, zwl-1, zyg-9

Set: positive regulation of cell death (GO:0010942)
